# hypogonadotropic hypogonadism 24 without anosmia

Organism: Rattus norvegicus
Source: Rat Genome Database disease ontology annotations
Evidence codes: ISO sequence orthology

A hypogonadotropic hypogonadism that has material basis in homozygous or compound heterozygous mutation in the FSHB gene on chromosome 11p14.

Genes annotated directly (1):
- Fshb (follicle stimulating hormone subunit beta): ISO from CTD; ISO from OMIM

Identifier: DOID:0090088
Synonyms: HH24; hypogonadotropic hypogonadism 24 with or without anosmia; isolated follicle-stimulating hormone deficiency; isolated FSH deficiency
Parent terms: is a autosomal recessive disease; is a hypogonadotropic hypogonadism; is a oligospermia
